Factor: ING2 (inhibitor of growth family member 2)
Species: Homo sapiens
Database: ChIP-Atlas target genes
Method: ChIP-seq peaks within 1 kb of the transcription start site, averaged over public experiments; at most 1,000 genes are listed

Genes ranked by mean peak score (1000):
HTR5A, NPAS4, CPEB4, SGO1, SHCBP1, IQSEC3, EXO1, IQGAP3, MAPK8IP2, XKR7, NEIL3, MTFR2, HMGB1, SKA1, DEPDC1, PIMREG, ESCO2, RFC3, CKAP2L, NUF2, SPC25, MTRNR2L2, FANCI, MCM10, CEP128,
BLM, PBK, KICS2, NUDT15, DNA2, MYBL1, MTRNR2L8, CCDC150, NOL8, CENPP, GGH, SNAP25, SGO2, PUM3, DZIP3, CIP2A, CCNA2, DIAPH3, UTP23, TTK, RABL2B, CRNKL1, CFAP61, TRMT6, MCM8,
PRCP, DDIAS, CEP55, SMC2, XRCC2, SEL1L, NET1, LZTFL1, CCNB2, GDAP1, CCNB1, RAD18, DNAH7, UTP20, DLGAP5, TRIP13, BRD9, KIF15, KIAA1143, FBXO5, DNAAF11, URB1, AURKB, BUB1B, FAM227B,
DTWD1, KAT2B, TRMT61A, MND1, POC5, UBE2C, WIPI1, KIF18B, SP4, ZAR1L, SCRT1, BRCA2, ARMC2, POC1A, TROAP, KLHL18, KIF9, HJURP, PLK1, CDC6, STARD6, CDK1, C18orf54, POLQ, TADA2B,
CFAP184, RMI2, MATCAP2, CENPE, ANLN, RAD54B, KIF14, PACRGL, NEK2, RAD54L, MIS18A, UTP4, TP53INP1, SVOP, DERPC, CHTF8, RBKS, QTRT1, BABAM2, BUB1, RTTN, CFAP43, ATAD2, PIAS1, KIFC1,
TEDC1, TBC1D31, MAD2L1, DHODH, RRM2, ZNG1F, ZNG1E, ZNG1C, SMC6, GEN1, EBNA1BP2, CFAP57, CCT2, UFD1, TICRR, CDC45, INPP5K, CREB3L2, ARHGAP11A-SCG5, ARHGAP11A, NME1-NME2, NME1, GTSE1, GTF2H3, EIF2B1,
KCTD9, CDCA2, CEP135, TPRA1, MCM2, PTPDC1, UBXN2B, NCAPG, CFAP69, NUDT1, MRM2, FIGNL1, VPS35, NUDT2, KIF24, THOC3, NCAPH, ZFPL1, QSOX2, CDCA5, CSTF1, AURKA, FBXO32, ACOX3, RNF166,
CTU2, TMED5, STX7, RBM19, CCDC18, CKS2, BICDL1, PLK4, SUMF1, RAD51, CEP43, BIN3, INTS7, DTL, GTF3C4, DDX31, BIRC5, RTKN2, TAF13, MED30, MAFF, DCLRE1B, CENPW, AP4B1, EIF4A3,
KNL1, SYS1, DCK, FANCD2, DSCC1, SKA3, SCFD2, MRPL57, ZNF714, USP2, ZNF107, CDC25A, CDC20, TRIP4, SEM1, COX14, PARPBP, NUP37, KCNK5, NUP35, NFE2L2, FBXO25, ZBED11, SLC25A46, UNG,
POLR3F, DZANK1, DUT, ASF1B, NEMP1, DISP2, ATP6V1H, ZSWIM9, TCF19, NOL6, LIG1, CCHCR1, PNPLA8, RRS1, ATAD5, WDR4, SPEF1, RACGAP1, AUNIP, TMEM186, PMM2, NAGK, WDR62, THAP8, MANEAL,
ERCC4, METTL1, EEF1AKMT3, HEATR5A, DPY19L4, THAP5, OXR1, MCM7, DNAJB9, AP4M1, EPB41L2, RRP9, PARP3, DCAF4, WDR81, TMEM71, RTN2, PHF20L1, MALT1, DNAJC25-GNG10, DNAJC25, ZNF888, MOK, CLSPN, NOMO3,
NOMO2, KAT6A, CCDC86, UCHL3, TMEM67, METTL3, COMMD6, ORC5, DDX11, ZNF688, WDR90, RIPK2, NDUFAF6, PTDSS1, POLR3D, MTERF3, YIF1A, ZMAT3, TAF4B, C6orf89, ZMYND19, PNPT1, ASNS, TTLL5, SEC63,
ERG28, ENDOV, ATG14, PCOTH, MIPEP, ZNF778, UGGT1, ATP6V1C1, LTV1, SRGAP2B, RUMY4, RUMY3, POLR2J3, VAC14, SPEF2, GAR1, TRAIP, GPAM, GOPC, VRK1, NLE1, HERC1, DPH1, CEP126, RXYLT1,
PPP1R13L, POLR1G, LSG1, DDX18, MCOLN1, FAM241A, EXOC1, DYNLL1, TTLL11, SUGP2, ARMC6, CARS1, YBX1, LRRC59, EXOSC5, BCKDHA, TRAM1, TPD52, RGPD2, RGPD1, GMCL1, SND1, EFCAB6, DYNC2I1, ACTN4,
ZNF300, RAD51AP1, MRPL44, FAM174A, FERRY3, TMEM18, FANCM, PTPN1, PIP4P2, AP5Z1, GFOD2, TOP2A, MIS18BP1, MDN1, DHX37, SHC1, PPAN-P2RY11, PPAN, FBXW9, CKS1B, VPS26B, NCAPD3, ALMS1, TIAL1, IARS1,
YKT6, LOC101928764, FAM91A1, ETFDH, E2F7, C4orf46, PSMD3, PSMD14, RIDA, POP1, NUP214, DCAF10, TASP1, NEU1, IFT57, IDH3A, HMGB2, SRD5A1, NMT2, DDX10, BLCAP, SPCS1, LRP2BP, HABP4, GLT8D1,
ANKRD37, UFSP2, YME1L1, VPS13B, ULK4, UBB, DEPTOR, RSRC1, GLE1, E2F8, COMMD9, RECQL, MSH3, GOLT1B, DHFR, PRPF38A, ORC1, PPP2R5B, FANK1, POU2F1, SYNRG, RPUSD1, NUDCD1, HES3, CHTF18,
HELLS, DNAJC6, CPLX1, CDK20, ZNF782, WDR27, CHCHD3, C6orf120, SLF1, POLN, KIAA0825, HAUS3, GINS4, SLX1B, SLX1A, BOLA2B, BOLA2-SMG1P6, BOLA2, UBXN11, PXMP2, POLE, PINX1, PAK1IP1, KTI12, GCDH,
FH, C6orf52, ALG1, TIGAR, PLPBP, MCM3, EHD4, CALM1, WDHD1, SOCS4, LONP2, CENPF, ABCC11, SPDL1, UROD, OTUD6B, HECTD3, ZNF215, SNAPC1, SLC35B3, RCL1, RCC1, NBPF1, EIF3E, NDUFAF5,
ESF1, DENND4A, KIDINS220, BZW2, ANKMY2, ZNF799, MAN2B2, KPNA2, GLRX2, CHCHD6, CENPH, STIL, SLF2, IMMP2L, STX16, PODNL1, DCAF15, PUS1, ODF2, ZWINT, FBXL3, CCNDBP1, ZDHHC24, HBP1, ACTN3,
ZNF724, TSGA10, SERINC3, SDCBP, RSPH1, PPFIA3, MARCHF8, HPS3, CELSR3, C2orf15, C19orf73, CDC14B, PITRM1, SHQ1, OSCP1, OIP5, NUSAP1, MTBP, MRPL13, ICE2, ZC3H3, STAT1, SRPRB, RFC5, PARD6B,
MRPS2, PIERCE1, NTMT1, FSD1L, TTLL4, PDIA5, OSER1, ZNF571, ZNF540, RRP12, GLRA1, FBXL13, ARMC10, WASHC2C, VGF, TFB1M, GINS1, EDC3, SYNJ1, SMYD5, PTGES2, MRPL15, KATNB1, CYP51A1, NOPCHAP1,
URB2, TAF5L, METTL15, KIF18A, EXOC2, ACBD7, SAXO2, POMZP3, OPTN, MMS22L, EFL1, CCDC3, ADISSP, VPS53, RALBP1, PSMC3IP, FPGS, TBC1D23, SLC36A1, FAM3C, ETS1, IFT56, TBC1D14, WASHC5, NSMCE2,
MPHOSPH10, MCEE, HCFC2, GLT8D2, DDX42, CCDC47, ATR, WASHC2A, TIMELESS, RPIA, PSMG1, ELAC2, AFF4, TXNDC5, TOP1MT, DNAJC9, TP53RK, SNX16, ASCC2, NR1D2, NKIRAS1, MVD, DNAAF8, ASPM, ANKS3,
ATP6V0D1, FAM86B1, UFSP1, MKI67, EIF3M, SEC61B, RAB14, HM13, GSN, GNAI3, ALG2, NOTCH2NLC, NDUFAF4, KLHL32, CHIC2, RMDN1, MIGA2, INVS, GRWD1, ERP44, ARL13B, VPS50, TPX2, MAX, LMTK2,
HEPACAM2, EEIG1, AP3M1, ADK, GMDS, ZNF367, ZBTB49, NAT10, LYAR, CCNE2, TTF2, FASTKD4, SETX, NEURL2, CTSA, UTP25, SUPV3L1, SLC39A3, RIOX2, REXO2, OGDH, TRMT44, THAP10, MANF, LRRC49,
CHUK, CCDC15, TMEM38B, MTPAP, AGFG2, ABCC10, ZNF468, VPS16, VAMP3, PCED1A, DHCR24, ZFYVE1, TOP1, SRGAP2C, SPACA9, SLC35A3, RUMY2, CENPN, AK8, TSTD2, TEX10, RALY, NCBP1, LSS, KIF11,
DHX33, RABL2A, PPID, MATR3, MAP3K7, POLR2K, NSFL1C, EMC2, AHI1, SNRNP48, SELENOS, ZFAND3, SPC24, GOLGA1, GLS, VTA1, TRIM14, SPOUT1, PYURF, PIGY, NMBR, NDUFAF2, HERC3, ERCC8, E2F2,
ZFP91, UTP15, SQLE, POLR1B, NT5DC3, FANCF, EBAG9, AP3S1, ANKRA2, YEATS4, SAXO6, NUDT4, CCDC112, NPM1, ZBTB9, STX18, NDRG1, KPNB1, HMGN2, C20orf96, ADPGK, PLAA, IFT74, EML4, CYB5R4,
CCDC28A, ARMC9, USP30, SUSD6, NOMO1, SKIC8, TMEM231, SLC25A32, SASS6, PRKDC, MCM4, DCAF13, CTSD, CDCA8, AIRIM, TDRD7, SCRN3, PDP2, KNOP1, GBA1, FOXJ3, CIRSR, AEN, SLC38A12, TIMM23,
PDSS1, NAT9, DSN1, ASPH, TTC12, THNSL1, LIN52, GPN1, EEF1E1, CLIC4, CENPM, CENPC, CCDC121, ALDH6A1, ZSWIM8, ZNF593, SLC25A13, NMU, ERLIN2, CNPY3, CFAP206, CCDC34, C1orf232, SECISBP2L, RGS2,
FAM161A, ZFAND1, PRRC2B, MSL2, MAGOHB, SACK1D, ZNG1B, SMC4, SLC39A11, SDE2, RNMT, IFT80, FERMT1, MIMS1, CD44, KLHL24, ZNG1A, ASCC3, APMAP, RAB11FIP2, PCMTD1, MRE11, ANKRD49, PCNA, PARG,
MYL12A, MFN1, EFR3A, CLINT1, SNRPB2, RAB18, MMUT, CENPQ, BRIP1, ATXN7L2, ACSL3, HSPA5, EIF3H, TXNL4A, SMAP2, SEC31A, RBFA, KBTBD8, DYRK1A, DUS4L-BCAP29, DUS4L, COG5, TMEM175, STAM2, GAK,
C1orf21, BRCA1, DNAJB6, ZNHIT6, USPL1, UBR4, STMN1, SLC19A1, NEK10, RUVBL1, JRKL, CCDC82, CCDC77, ATP5F1E, NR1D1, MMAA, GOLGA7, DNAJC10, ATRN, ACTR5, WBP11, SPTAN1, NOP16, MINDY3, HIGD2A,
HEXB, CHGB, CCP110, C12orf60, SMARCA5, MFAP3, HADH, FKTN, FBH1, FAM114A2, CBX2, CATSPER2, ANKRD16, UCHL5, SLC12A9, RO60, NTAQ1, HIF1A, ZNF583, ARL6IP1, ZHX3, SRGAP2, PDXDC1, RUMY1, BCKDHB,
ANKRD46, ACADM, USP47, LTN1, KIF22, USP14, RAP1B, RAB2A, NOTCH2NLA, LCMT1, GPHRB, DYRK3, SLC25A20, MTPN, MCM5, LUZP6, CPNE3, CDK9, CCDC30, ZNF451, SSBP2, NUP93, NUP188, IPO4, H3C8,
ERICH1, DOLK, TRIP12, TNPO1, KGD4, FBXO36, AOPEP, XKR9, UAP1, PARP2, LACTB2, GHITM, DOP1A, CAMK2G, BLOC1S2, YARS1, TMTC2, SMYD2, S100PBP, PEX2, MACROD2, KIF23, C1QBP, UMAD1, TBC1D19,
STOML1, FAM111A, WDTC1, TFIP11, STEAP1, SAAL1, PLA2G15, RMP64, MCCC1, FAM86B2, ATP5MG, ARL4A, TWNK, TPR, SPG21, SPAG16, PRRC2C, ODR4, NAA35, MRPL43, MRPL3, MARS2, ZNF850, TSEN15, PITHD1,
KIFAP3, G6PC3, FAM185A, METTL13, DYRK4, CDKN2A, ZNF322, NIPA2, LCOR, COMMD1, ATG101, UFM1, TMEM258, MYBBP1A, LSM8, FEN1, COQ2, ZNF485, STK4, RAD21, KIF3A, INTS12, GSTCD, XRN2, STEAP2,
SEC61A1, KDM4A, GMNN, CARD19, TBC1D16, NT5C3A, IFT88, CDADC1, CCDC40, CFAP263, AUH, AASS, XPA, PTK6, ZNF57, ZFYVE27, MYCBP2, MIGA1, MFSD1, MAK16, GNL2, DIABLO, CDK11B, RIMOC1, STRIP2
